Ec
Homo sapiens, Enrichr library Jensen TISSUES

Set type: genes or proteins expressed in a tissue or cell type
Resource: http://tissues.jensenlab.org/

Genes (22):
ABHD12B, CHGA, ELP2, FGF4, FUT4, GAST, HSA-MIR-106A-3P, HSA-MIR-518D-3P, HSA-MIR-518F-5P, HSA-MIR-593-5P, HTR3A, HTR7, MLN, NDC80, NXPH2, POU3F4, POU5F1, SLC18A1, SOX2, SST, TFDP1, TPH1
